# EGFR/ERBB2 -> CTNNB Signaling

Organism: Homo sapiens
Source: Enrichr library Elsevier Pathway Collection
Set type: genes taking part in a curated pathway
Resource: http://www.transgene.ru/disease-pathways/

Genes (13):
AREG BTC CTNNB1 EGF EGFR ERBB2 EREG HBEGF NRG1 NRG3 SHC1 SRC TGFA
